# vm1

Organism: Caenorhabditis elegans
Source: WormBase anatomy annotations

Vulval muscle 1

Genes expressed here (10):
- arrd-15 (Arrestin C-terminal-like domain-containing protein;Arrestin domain-containing protein 15): WBPaper00002318
- F44B9.2 (uncharacterized protein): WBPaper00005281
- fbxl-4 (F-box domain-containing protein): WBPaper00005281
- egl-15 (Myoblast growth factor receptor egl-15;receptor protein-tyrosine kinase): WBPaper00005080
- gly-18 (GLYcosylation related): WBPaper00005030
- nud-2 (Protein nud-2): uncertain, WBPaper00005281
- lido-8 (LIn-8 Domain containing): uncertain, WBPaper00027104
- ace-1 (Acetylcholinesterase 1): WBPaper00003620
- dhrr-1 (G_PROTEIN_RECEP_F2_4 domain-containing protein): WBPaper00002318
- unc-53 (Adapter protein unc-53;Calponin-homology (CH) domain-containing protein): WBPaper00005353

Genes expressed here: WBPaper00027104 (7):
- cdh-4 (Cadherin-4)
- dhs-5 (putative oxidoreductase dhs-5)
- ergi-3 (Endoplasmic reticulum-Golgi intermediate compartment protein 3)
- M60.6 (Tetraspanin family protein)
- npr-16 (G-protein coupled receptors family 1 profile domain-containing protein)
- rbc-1 (RAVE complex protein Rav1 C-terminal domain-containing protein)
- rev-1 (DNA repair protein REV1)

Identifier: WBbt:0004854
Parent terms: is a vulval muscle, type 1
